Organism: Homo sapiens
Source: Harmonizome dataset DisGeNET Gene-Disease Associations
Set type: disease
Association: gene-disease associations curated from genetic association studies
Measurement: genetic association by data aggregation from genome-wide association and other genetic association studies

Genes (9):
- AGA (aspartylglucosaminidase)
- BMP7 (bone morphogenetic protein 7)
- CTSK (cathepsin K)
- FLNA (filamin A)
- FLNB (filamin B)
- GDF5 (growth differentiation factor 5)
- PIEZO2 (piezo type mechanosensitive ion channel component 2)
- RUNX2 (RUNX family transcription factor 2)
- SLC26A2 (solute carrier family 26 member 2)

Gene set: Spondylolysis
A bone structure disease that involves a defect located_in lumbar vertebral column. (Human Disease Ontology, DOID_2300)
Link: https://www.disgenet.org/browser/0/1/0/C0038018
